Tbx5 (T-box 5)
Mus musculus, TransmiR v3, ChIP-seq

Level 1: binding at a predicted promoter (91):
mmu-let-7i, mmu-mir-101c, mmu-mir-106b, mmu-mir-107, mmu-mir-12180, mmu-mir-12181, mmu-mir-12187, mmu-mir-12191, mmu-mir-12202, mmu-mir-126a, mmu-mir-1306, mmu-mir-138-2, mmu-mir-141, mmu-mir-146b, mmu-mir-17, mmu-mir-1893, mmu-mir-18a, mmu-mir-1933, mmu-mir-1934, mmu-mir-194-1, mmu-mir-1941, mmu-mir-1945, mmu-mir-1949, mmu-mir-1962, mmu-mir-1970b,
mmu-mir-1970c, mmu-mir-19a, mmu-mir-19b-1, mmu-mir-200c, mmu-mir-208b, mmu-mir-20a, mmu-mir-215, mmu-mir-21a, mmu-mir-21c, mmu-mir-25, mmu-mir-26b, mmu-mir-3057, mmu-mir-3076, mmu-mir-3079, mmu-mir-3083b, mmu-mir-3098, mmu-mir-33, mmu-mir-339, mmu-mir-3618, mmu-mir-378b, mmu-mir-5103, mmu-mir-5104b, mmu-mir-5106, mmu-mir-5119, mmu-mir-5124a,
mmu-mir-5615-1, mmu-mir-5620, mmu-mir-5625, mmu-mir-5627, mmu-mir-615, mmu-mir-6236, mmu-mir-6239, mmu-mir-6341, mmu-mir-6347, mmu-mir-6367, mmu-mir-6374, mmu-mir-6384, mmu-mir-6408, mmu-mir-6409, mmu-mir-669n, mmu-mir-6899, mmu-mir-692-1, mmu-mir-6956, mmu-mir-6980, mmu-mir-6981, mmu-mir-6982, mmu-mir-7012, mmu-mir-7032, mmu-mir-7055, mmu-mir-7057,
mmu-mir-7060, mmu-mir-7082, mmu-mir-709, mmu-mir-717, mmu-mir-7212, mmu-mir-7220, mmu-mir-7227, mmu-mir-760, mmu-mir-7655, mmu-mir-7676-2, mmu-mir-7689, mmu-mir-8091, mmu-mir-8095, mmu-mir-8100, mmu-mir-92a-1, mmu-mir-93

Level 2: binding at a promoter supported by high-throughput data (133):
- mmu-mir-7117
- mmu-mir-6964
- mmu-mir-6359
- mmu-mir-1839
- mmu-mir-7006
- mmu-mir-3075
- mmu-mir-697
- mmu-mir-6902
- mmu-mir-7672
- mmu-mir-7070
- mmu-mir-5617
- mmu-mir-6913
- mmu-mir-7238
- mmu-mir-686
- mmu-mir-185
- mmu-mir-31
- mmu-mir-6979
- mmu-mir-6911
- mmu-mir-345
- mmu-mir-6967-2
- mmu-mir-1955
- mmu-mir-148b
- mmu-mir-1894
- mmu-mir-7065
- mmu-mir-7031
- mmu-mir-30c-1
- mmu-mir-7008
- mmu-mir-8106
- mmu-mir-30a
- mmu-mir-183
- mmu-mir-96
- mmu-mir-22
- mmu-mir-1902
- mmu-mir-30d
- mmu-mir-208a
- mmu-mir-6371
- mmu-mir-7028
- mmu-mir-7675
- mmu-mir-1931
- mmu-mir-24-1
- mmu-mir-6971
- mmu-mir-3087
- mmu-mir-698
- mmu-mir-6958
- mmu-mir-1958
- mmu-mir-3569
- mmu-mir-1930
- mmu-mir-5616
- mmu-mir-6967-1
- mmu-mir-30e
- mmu-mir-707
- mmu-mir-7009
- mmu-mir-3094
- mmu-mir-7578
- mmu-mir-7081
- mmu-mir-1b
- mmu-mir-1966
- mmu-mir-6929
- mmu-mir-6999
- mmu-mir-26a-2
- mmu-mir-6986
- mmu-mir-7048
- mmu-mir-343
- mmu-mir-6345
- mmu-mir-210
- mmu-mir-5125
- mmu-mir-182
- mmu-mir-2861
- mmu-mir-149
- mmu-mir-7003
- mmu-mir-1982
- mmu-mir-6951
- mmu-mir-6905
- mmu-mir-15b
- mmu-mir-6966
- mmu-mir-7669
- mmu-mir-7027
- mmu-mir-7036b
- mmu-mir-7034
- mmu-mir-5128
- mmu-mir-8104
- mmu-mir-6954
- mmu-mir-6907
- mmu-mir-7243
- mmu-mir-7030
- mmu-mir-6920
- mmu-mir-8112
- mmu-mir-6948
- mmu-mir-7651
- mmu-mir-151
- mmu-let-7b
- mmu-mir-5122
- mmu-mir-3084-1
- mmu-mir-546
- mmu-mir-7090
- mmu-mir-744
- mmu-mir-7026
- mmu-mir-6992
- mmu-let-7c-2
- mmu-mir-6990
- mmu-mir-27b
- mmu-mir-1291
- mmu-mir-6997
- mmu-mir-7687
- mmu-mir-6962
- mmu-mir-7015
- mmu-mir-3064
- mmu-mir-1951
- mmu-mir-7042
- mmu-mir-7021
- mmu-mir-7646
- mmu-mir-7061
- mmu-mir-5133
- mmu-mir-1967
- mmu-mir-16-2
- mmu-mir-3960
- mmu-mir-30c-2
- mmu-mir-23b
- mmu-mir-5619
- mmu-mir-7037
- mmu-mir-3572
- mmu-mir-7665
- mmu-mir-103-2
- mmu-mir-6942
- mmu-mir-301a
- mmu-mir-6407
- mmu-mir-7041
- mmu-mir-7024
- mmu-mir-6970
- mmu-mir-6418
- mmu-mir-6387
- mmu-mir-6904
- mmu-mir-3077
